Pathway Commons Protein-Protein Interactions
Organism: Homo sapiens
Source: Harmonizome
Protein-protein interactions from low-throughput or high-throughput studies aggregated by Pathway Commons from the following databases: Reactome, NCI Pathways, PhosphoSite, HumanCyc, HPRD, PANTHER, DIP, BioGRID, IntAct, BIND, Transfac, MiRTarBase, Drugbank, Recon X, Comparative Toxicogenomics Database, and KEGG

## ZNF414
zinc finger protein 414.  (NCBI Entrez Gene Database, 84330)
Genes: TERF2IP, TEX11

## ZNF341
zinc finger protein 341.  (NCBI Entrez Gene Database, 84905)
Genes: ARNT2, PRPF40A, ZDHHC17

## ZNF155
zinc finger protein 155.  (NCBI Entrez Gene Database, 7711)
Genes: HNF1A, HNF4A, NDRG1

## DNAJB14
DnaJ (Hsp40) homolog, subfamily B, member 14.  (NCBI Entrez Gene Database, 79982)
Genes: APP, HSPA8, RXRB, UBC

## CCIN
calicin. The protein encoded by this gene is a basic protein of the sperm head cytoskeleton. This protein contains kelch repeats and a BTB/POZ domain and is necessary for normal morphology during sperm differentiation. This gene is intronless. [provided by RefSeq, Jul 2008] (NCBI Entrez Gene Database, 881)
Genes: ACTA1, APP

## TMEM140
transmembrane protein 140.  (NCBI Entrez Gene Database, 55281)
Genes: CREB3, HNF1A, HNF4A

## TSHZ2
teashirt zinc finger homeobox 2.  (NCBI Entrez Gene Database, 128553)
Genes: APBB1, SUMO1

## ISOC2
isochorismatase domain containing 2.  (NCBI Entrez Gene Database, 79763)
Genes: APP, HNF4A, NAA38, PDK2, UBC

## BOD1
biorientation of chromosomes in cell division 1.  (NCBI Entrez Gene Database, 91272)
Genes: APP, UBC

## TCP11
t-complex 11, testis-specific.  (NCBI Entrez Gene Database, 6954)
Genes: APP, IKBKG, VAV2

## FAM155B
family with sequence similarity 155, member B. This gene encodes a product belonging to a family of proteins with unknown function. The presence of two transmembrane domains suggests that this protein is a multi-pass membrane protein. [provided by RefSeq, Sep 2011] (NCBI Entrez Gene Database, 27112)
Genes: HNF4A

## HMGN4
high mobility group nucleosomal binding domain 4. The protein encoded by this gene, a member of the HMGN protein family, is thought to reduce the compactness of the chromatin fiber in nucleosomes, thereby enhancing transcription from chromatin templates. [provided by RefSeq, Mar 2013] (NCBI Entrez Gene Database, 10473)
Genes: EWSR1, HNF4A, TERF1, TERF2, TERF2IP, UBC

## CHAD
chondroadherin. Chondroadherin is a cartilage matrix protein thought to mediate adhesion of isolated chondrocytes. The protein contains 11 leucine-rich repeats flanked by cysteine-rich regions. The chondroadherin messenger RNA is present in chondrocytes at all ages. [provided by RefSeq, Jul 2008] (NCBI Entrez Gene Database, 1101)
Genes: COL2A1, ITGA2, ITGB1

## HHLA3
HERV-H LTR-associating 3.  (NCBI Entrez Gene Database, 11147)
Genes: NMI

## CCDC170
coiled-coil domain containing 170. The function of this gene and its encoded protein is not known. Several genome-wide association studies have implicated the region around this gene to be involved in breast cancer and bone mineral density, but no link to this specific gene has been found. [provided by RefSeq, May 2010] (NCBI Entrez Gene Database, 80129)
Genes: HNF4A, RAD21

## TBPL2
TATA box binding protein like 2.  (NCBI Entrez Gene Database, 387332)
Genes: DNAJB5, GTF2A1, NFYC, TAF3, TBPL1

## ZNF628
zinc finger protein 628. Zinc finger proteins (ZNFs), which bind nucleic acids, perform many key functions, the most important of which is regulating transcription. See ZNF91 (MIM 603971) for general information on ZNFs.[supplied by OMIM, Mar 2008] (NCBI Entrez Gene Database, 89887)
Genes: PASK

## PALMD
palmdelphin.  (NCBI Entrez Gene Database, 54873)
Genes: HNF4A, SH3KBP1

## RAB36
RAB36, member RAS oncogene family.  (NCBI Entrez Gene Database, 9609)
Genes: RABGAP1L

## FAM214B
family with sequence similarity 214, member B.  (NCBI Entrez Gene Database, 80256)
Genes: APP, CCDC85B, FHL5, IKZF1, TRAF4

## FAM216A
family with sequence similarity 216, member A.  (NCBI Entrez Gene Database, 29902)
Genes: HNF4A, UBC

## LINC00305
long intergenic non-protein coding RNA 305.  (NCBI Entrez Gene Database, 221241)
Genes: RBBP6

## PSORS1C2
psoriasis susceptibility 1 candidate 2.  (NCBI Entrez Gene Database, 170680)
Genes: EVPL

## FAM71F1
family with sequence similarity 71, member F1.  (NCBI Entrez Gene Database, 84691)
Genes: HTT

## FAM102A
family with sequence similarity 102, member A.  (NCBI Entrez Gene Database, 399665)
Genes: NRF1

## ZNF835
zinc finger protein 835.  (NCBI Entrez Gene Database, 90485)
Genes: TULP3

## USP29
ubiquitin specific peptidase 29.  (NCBI Entrez Gene Database, 57663)
Genes: CLSPN, CTSB, TP53

## CCDC150
coiled-coil domain containing 150.  (NCBI Entrez Gene Database, 284992)
Genes: NRF1

## ZNF90
zinc finger protein 90.  (NCBI Entrez Gene Database, 7643)
Genes: UBC

## FIGN
fidgetin.  (NCBI Entrez Gene Database, 55137)
Genes: COPS5, NRF1

